Multiple Sclerosis
Homo sapiens, Enrichr library GeDiPNet 2023

Set type: genes associated with a disease
Resource: http://gedipnet.bicnirrh.res.in/

Genes (293):
ADAD1, AFF3, AGAP2, AGBL2, AHI1, AK5, ANKRD55, APOE, ARHGAP31, ARHGEF10, ATG16L1, ATG5, ATXN2, ATXN2L, BACH2, BAG6, BANK1, BATF, BCHE, BLTP1, BRD10, BRD2, BTNL2, C1orf141, C1QTNF6,
C2, CARINH, CASC19, CASP1, CBLB, CCR3, CCR6, CD226, CD24, CD40, CD58, CD6, CD69, CD86, CDC37, CDH3, CDKAL1, CDSN, CENPO, CEP43, CFB, CHROMR, CLDN11, CLEC16A, CLECL1,
CLSTN2, CNR1, CSGALNACT2, CTNNA3, CTSH, CXCR5, CYP21A2, CYP27B1, DDAH1, DHX16, DKKL1, DLEU1, EHMT2, EHMT2-AS1, ELMO1, EPS15L1, ERBB3, ERG, ETS1, EVI5, FAM107A, FCRL1, FCRL3, FOXP1, GALC,
GATD3, GC, GFI1, GGNBP1, GLIS3, GPC5, GSDMB, HACE1, HCG22, HCG27, HCP5, HLA-A, HLA-B, HLA-DMA, HLA-DMB, HLA-DPB1, HLA-DQA1, HLA-DQA2, HLA-DQB1, HLA-DQB2, HLA-DRA, HLA-DRB1, HLA-DRB4, HLA-DRB6, HLA-DRB9,
HLA-F, HLA-F-AS1, HNRNPA1P68, HORMAD2, HSPA1L, ICAM1, ICOS, ICOSLG, IFI30, IFIH1, IFNB1, IFNG, IFNG-AS1, IFNGR2, IGHA1, IL10, IL12A, IL12A-AS1, IL13, IL17A, IL17REL, IL1B, IL1RN, IL23R, IL2RA,
IL2RB, IL7, IL7R, INAVA, INS-IGF2, IQCB1, IQGAP1, IRF8, IRGM, ITGAM, ITLN1, ITPR3, JAZF1, KCNJ10, KCNMA1, KIF1B, KIF21B, LACC1, LINC00243, LINC01100, LINC01147, LINC01620, LINC01934, LINC01967, LINC02357,
LINC02471, LINC02571, LINC02580, LINC02649, LINC02656, LPP, LRP2, LRRC34, LRRK2, LRRK2-DT, MACIR, MALT1, MANBA, MAPK1, MAZ, MCAM, MCCD1, MERTK, METTL1, MGAT5, MIR181A1HG, MIR3681HG, MLANA, MMEL1, MPHOSPH9,
MPV17L2, MROH3P, MST1, MYNN, NAA25, NCOA2, NCOA5, NDFIP1, NECTIN2, NELFE, NLRP3, NONOP2, NOTCH4, NPEPPS, NR1H3, OTUD3, P2RX7, PCAT1, PDCD1, PHGDH, PHRF1, PITPNM2, PKIA-AS1, PLEK, PLEKHG5,
POMC, POU5F1, PPT2, PPT2-EGFL8, PRKD2, PRKRA, PRRC2A, PSORS1C1, PTPN2, PTPN22, PUS10, PVT1, PXK, PXT1, RASGRP1, RBPJ, REL-DT, RGS1, RGS14, RMI2, RNASEL, RNF5, RPAP2, RPS6KB1, RREB1,
SAE1, SBNO2, SELE, SH3BP2, SIRPG, SKAP2, SKIC2, SLAMF7, SLC11A1, SLC15A2, SLC2A4RG, SLC30A7, SLC44A2, SLC44A4, SLC9A8, SNHG28, SNORA38, SP140, SPATA2, SPEF2, SPRED2, STAT2, STAT3, STAT4, SUMF1,
SYT14, TAGAP, TAP2, TCF19, TEF, TET2, TH2LCRR, TIMMDC1, TMEM39A, TNFAIP3, TNFRSF1A, TNFSF14, TNFSF15, TNIP1, TNPO2, TNXB, TOP3A, TRAF1, TRAF3, TSBP1, TSBP1-AS1, TSFM, TSPAN31, TTC34, TYK2,
UBASH3A, USP8P1, VAV2, VCAM1, VDR, VMP1, WHR1, WTAPP1, WWOX, ZBTB38, ZBTB46, ZFP36L1, ZFP90, ZGPAT, ZMIZ1, ZNF433, ZNF433-AS1, ZNF767P
